# ICD10:K51

Organism: Homo sapiens
Source: DISEASES (Jensen lab), knowledge channel; confidence from 1 to 5

Genes annotated directly (2):
- SAA2 (serum amyloid A2): confidence 3, AmyCo
- SAA1 (serum amyloid A1): confidence 3, AmyCo

Genes annotated directly: confidence 5, MedlinePlus (19):
- ABCB1 (ATP binding cassette subfamily B member 1)
- ATG16L1 (autophagy related 16 like 1)
- HLA-DRB1 (major histocompatibility complex, class II, DR beta 1)
- IL10 (interleukin 10)
- IL10RA (interleukin 10 receptor subunit alpha)
- IL10RB (interleukin 10 receptor subunit beta)
- IL12B (interleukin 12B)
- IL23R (interleukin 23 receptor)
- IRF5 (interferon regulatory factor 5)
- IRGM (immunity related GTPase M)
- JAK2 (Janus kinase 2)
- LRRK2 (leucine rich repeat kinase 2)
- MUC2 (mucin 2, oligomeric mucus/gel-forming)
- NOD2 (nucleotide binding oligomerization domain containing 2)
- PTPN2 (protein tyrosine phosphatase non-receptor type 2)
- SLC22A4 (solute carrier family 22 member 4)
- SLC22A5 (solute carrier family 22 member 5)
- STAT3 (signal transducer and activator of transcription 3)
- TYK2 (tyrosine kinase 2)
